Organism: Xenopus laevis
Source: Alliance of Genome Resources disease annotations
Evidence codes: IEA electronic annotation

Associated genes (1):
- tinf2.L (TERF1 (TRF1)-interacting nuclear factor 2 L homeolog): implicated via orthology, IEA based on TINF2 (Hsa)

Disease: autosomal dominant dyskeratosis congenita 3
A dyskeratosis congenita that has material basis in an autosomal dominant mutation of the TINF2 gene on chromosome 14q12.
Identifier: DOID:0070018
Synonyms: DKCA3
Parent terms: is a Autosomal Dominant Dyskeratosis Congenita
